Organism: Homo sapiens
Source: Harmonizome dataset InterPro Predicted Protein Domain Annotations
Set type: protein domain
Association: protein-protein domain associations by sequence similarity to domain signatures
Measurement: association by computational motif search

Genes (7):
TIAM1, RGS14, RAF1, BRAF, ARAF, RGS12, TIAM2

Gene set: Raf-like Ras-binding
Link: https://www.ebi.ac.uk/interpro/entry/IPR003116
